Organism: Homo sapiens
Source: miEAA, GO Annotations indirect mature

microRNAs (208):
hsa-miR-3689b-3p, hsa-miR-519a-3p, hsa-miR-3150b-3p, hsa-miR-5697, hsa-miR-20a-5p, hsa-miR-4469, hsa-miR-4436b-5p, hsa-miR-6893-5p, hsa-miR-6808-5p, hsa-miR-4728-5p, hsa-miR-4803, hsa-miR-4311, hsa-miR-450b-3p, hsa-miR-6780a-5p, hsa-miR-93-3p, hsa-miR-4693-5p, hsa-miR-513b-3p, hsa-miR-5003-3p, hsa-miR-151a-3p, hsa-miR-1273h-5p, hsa-miR-195-5p, hsa-miR-5787, hsa-miR-548am-3p, hsa-miR-6741-3p, hsa-miR-6509-3p,
hsa-miR-526b-3p, hsa-miR-3909, hsa-miR-4804-3p, hsa-miR-4722-5p, hsa-miR-7110-3p, hsa-miR-6513-5p, hsa-miR-155-5p, hsa-miR-1248, hsa-miR-4685-3p, hsa-miR-150-5p, hsa-miR-6826-3p, hsa-miR-590-5p, hsa-miR-762, hsa-miR-7106-5p, hsa-miR-940, hsa-miR-4748, hsa-miR-193b-3p, hsa-miR-124-3p, hsa-miR-129-2-3p, hsa-miR-499a-5p, hsa-miR-5001-5p, hsa-miR-6873-3p, hsa-miR-6833-3p, hsa-miR-132-3p, hsa-miR-5197-3p,
hsa-miR-6809-3p, hsa-miR-4287, hsa-miR-3689a-3p, hsa-miR-6866-5p, hsa-miR-1252-5p, hsa-miR-6868-3p, hsa-miR-216a-5p, hsa-miR-877-5p, hsa-miR-3154, hsa-miR-6779-5p, hsa-miR-4722-3p, hsa-miR-1182, hsa-miR-6845-3p, hsa-miR-4435, hsa-miR-642a-5p, hsa-miR-3938, hsa-miR-200a-3p, hsa-miR-149-3p, hsa-miR-208a-3p, hsa-miR-3675-3p, hsa-miR-4768-5p, hsa-miR-23b-3p, hsa-miR-519c-3p, hsa-miR-221-3p, hsa-miR-1470,
hsa-miR-4463, hsa-miR-4505, hsa-miR-5088-3p, hsa-miR-3614-5p, hsa-miR-7978, hsa-miR-212-3p, hsa-miR-192-5p, hsa-miR-562, hsa-miR-4446-5p, hsa-miR-938, hsa-miR-6867-3p, hsa-miR-4511, hsa-miR-6756-3p, hsa-miR-149-5p, hsa-miR-202-3p, hsa-miR-769-5p, hsa-miR-3190-5p, hsa-miR-3152-3p, hsa-miR-548x-3p, hsa-miR-20b-5p, hsa-miR-1237-3p, hsa-miR-330-3p, hsa-miR-17-5p, hsa-miR-524-5p, hsa-miR-3667-3p,
hsa-miR-6785-5p, hsa-miR-26b-5p, hsa-miR-1976, hsa-miR-100-5p, hsa-miR-5571-5p, hsa-miR-6801-3p, hsa-miR-141-3p, hsa-miR-1271-5p, hsa-miR-5579-3p, hsa-miR-6883-5p, hsa-miR-4784, hsa-miR-548m, hsa-miR-15a-5p, hsa-miR-655-5p, hsa-miR-6506-5p, hsa-miR-339-5p, hsa-miR-4499, hsa-miR-218-5p, hsa-miR-6885-3p, hsa-miR-3916, hsa-miR-494-3p, hsa-miR-3127-3p, hsa-miR-3192-5p, hsa-miR-675-5p, hsa-miR-3658,
hsa-miR-548c-3p, hsa-miR-6875-3p, hsa-miR-331-3p, hsa-miR-6817-3p, hsa-miR-3662, hsa-miR-7113-3p, hsa-miR-26a-5p, hsa-miR-769-3p, hsa-miR-6814-5p, hsa-miR-650, hsa-miR-5006-3p, hsa-miR-3689c, hsa-miR-548j-3p, hsa-miR-182-5p, hsa-miR-1178-5p, hsa-miR-4498, hsa-miR-3612, hsa-miR-340-5p, hsa-miR-1-3p, hsa-miR-519b-3p, hsa-miR-4755-5p, hsa-miR-6859-5p, hsa-miR-181b-5p, hsa-miR-5582-3p, hsa-miR-744-3p,
hsa-miR-4763-5p, hsa-miR-197-3p, hsa-miR-3125, hsa-miR-96-5p, hsa-miR-93-5p, hsa-miR-520d-5p, hsa-miR-129-1-3p, hsa-miR-4464, hsa-miR-99a-5p, hsa-miR-16-5p, hsa-miR-183-5p, hsa-miR-6727-3p, hsa-miR-519d-3p, hsa-miR-892a, hsa-miR-7-5p, hsa-miR-1827, hsa-miR-30b-3p, hsa-miR-21-5p, hsa-miR-10b-5p, hsa-miR-4325, hsa-miR-619-5p, hsa-miR-15b-5p, hsa-miR-5089-5p, hsa-miR-329-5p, hsa-miR-33a-5p,
hsa-miR-106a-5p, hsa-miR-215-5p, hsa-miR-6728-5p, hsa-miR-4286, hsa-miR-4720-3p, hsa-miR-4492, hsa-miR-6852-3p, hsa-miR-548aj-3p, hsa-miR-320a-3p, hsa-miR-106b-5p, hsa-miR-6810-3p, hsa-miR-6747-3p, hsa-miR-335-5p, hsa-miR-548aq-3p, hsa-miR-6799-5p, hsa-miR-4279, hsa-miR-4667-3p, hsa-miR-6778-3p, hsa-miR-4318, hsa-miR-6870-3p, hsa-miR-670-5p, hsa-miR-130b-3p, hsa-miR-548ae-3p, hsa-miR-3140-3p, hsa-miR-196a-5p,
hsa-miR-4694-5p, hsa-miR-21-3p, hsa-miR-1258, hsa-miR-33b-5p, hsa-miR-193a-3p, hsa-miR-3163, hsa-miR-3124-3p, hsa-miR-548ah-3p

microRNA set: negative regulation of myofibroblast differentiation (GO:1904761)
